Organism: Drosophila melanogaster
Source: Alliance of Genome Resources disease annotations
Evidence codes: IEA electronic annotation

Associated genes (9):
- CatB (Catalase B): marker via orthology, IEA based on CAT (Hsa)
- Mvl (Malvolio): implicated via orthology, IEA based on SLC11A1 (Hsa)
- Cat (Catalase): marker via orthology, IEA based on CAT (Hsa)
- Tl (Toll): marker via orthology, IEA based on TLR2 (Hsa), TLR4 (Hsa)
- Toll-9 (Toll-9): marker via orthology, IEA based on TLR2 (Hsa)
- Tehao (tehao): marker via orthology, IEA based on TLR2 (Hsa), TLR4 (Hsa)
- Sod3 (Superoxide dismutase 3): marker via orthology, IEA based on SOD1 (Hsa)
- FoxP (Forkhead box P): marker via orthology, IEA based on FOXP3 (Hsa)
- Sod1 (Superoxide dismutase 1): marker via orthology, IEA based on SOD1 (Hsa)

Disease: cutaneous leishmaniasis
A leishmaniasis that involves skin infection caused by Leishmania species, resulting in one or more cutaneous lesions.
Identifier: DOID:9111
Synonyms: American Leishmaniasis; Asian desert cutaneous leishmaniasis; Cutaneous Leishmaniases; leproid leishmaniasis; New World Leishmaniasis; Old World Leishmaniasis
Parent terms: is a leishmaniasis
